Organism: Macaca mulatta
Source: Gene Ontology annotations
Aspect: biological process
Evidence codes: IBA biological aspect of ancestor; IEA electronic annotation

Genes annotated directly (1):
- GUSBA (glucuronidase, beta, a): involved in, IBA

Genes annotated directly: involved in, IEA (5):
- APRT (adenine phosphoribosyltransferase)
- ARSB (arylsulfatase B)
- HEXB (hexosaminidase subunit beta)
- HYAL1 (hyaluronidase 1)
- HYAL4 (hyaluronidase 4)

GO term: chondroitin sulfate proteoglycan catabolic process
The chemical reactions and pathways resulting in the breakdown of chondroitin sulfate proteoglycans, which consist of a core protein linked to a chondroitin sulfate glycosaminoglycan. The chondroitin sulfate chain is composed of the repeating disaccharide unit beta-(1,4)-D-glucuronic acid-beta-(1,3)-N-acetyl-D-galactosamine, the latter of which can be O-sulfated.
Identifier: GO:0030207
Synonyms: chondroitin sulfate breakdown; chondroitin sulfate catabolism; chondroitin sulfate degradation; chondroitin sulphate catabolic process; chondroitin sulphate catabolism
Parent terms: is a proteoglycan catabolic process; is a chondroitin sulfate proteoglycan metabolic process
